Organism: Arabidopsis thaliana
Source: Gene Ontology annotations
Aspect: molecular function
Evidence codes: IDA direct assay; IEA electronic annotation; IMP mutant phenotype; ISS sequence or structural similarity; TAS traceable author statement

Genes annotated directly (7):
- AOS (allene oxide synthase): enables, ISS PMID:8378325
- CYP79A2 (phenylalanine N-monooxygenase-like protein): enables, TAS PMID:10799553
- GA3 (GA requiring 3): enables, IMP PMID:9671797
- GLB3 (hemoglobin 3): enables, IEA
- HB1 (hemoglobin 1): enables, IDA PMID:9342391; IEA
- HB2 (hemoglobin 2): enables, IEA
- NOGC1 (flavin containing monooxygenase FMO GS-OX-like protein): enables, IDA PMID:21820435

GO term: oxygen binding
Binding to oxygen (O2).
Identifier: GO:0019825
Parent terms: is a small molecule binding
